Disease: spondylometaphyseal dysplasia with cone-rod dystrophy
Species: Rattus norvegicus
Database: Rat Genome Database disease ontology annotations
Description: A spondylometaphyseal dysplasia characterized by postnatal growth deficiency, profound short stature, rhizomelia with bowing of the lower extremities, platyspondyly with anterior vertebral protrusions, progressive metaphyseal irregularity and cupping with shortened tubular bones, and early-onset progressive visual impairment associated with a pigmentary maculopathy and electroretinographic evidence of cone-rod dysfunction that has material basis in homozygous or compound heterozygous mutation in the PCYT1A gene on chromosome 3q29.
Identifier: DOID:0112300
Synonyms: SMD-CRD; SMDCRD; spondylometaphyseal dysplasia-cone-rod dystrophy syndrome
Parent terms: is a autosomal recessive disease; is a spondylometaphyseal dysplasia; is a retinitis pigmentosa
Evidence codes: ISO sequence orthology

Genes annotated directly (1):
- Pcyt1a (phosphate cytidylyltransferase 1A, choline): ISO from CTD; ISO from OMIM; ISO from ClinVar PMID:24387990
